Transcription factor: ZNF496 (zinc finger protein 496)
Species: Homo sapiens
Database: ChEA3 tissue library, pancreas
Content: genes co-expressed with the factor in samples of this tissue

Co-expressed genes (300):
STRN4, GTPBP1, CSNK1E, MARK4, ERCC2, PPP1R26, GMEB2, SETD1A, SH3GL1, ZNF687, XAB2, PATZ1, ZNF512B, ACSF2, CRTC2, PLD2, ILF3, MTA1, SGSH, GTF2IRD1, SOX13, MYO18A, DAZAP1, HNRNPUL1, SETDB1,
RP11-291L22.9, EDC4, SLC9A5, SMARCD2, LIMK1, RNF215, LRRC8E, AKT1, INPP5E, MOGS, CACTIN, SMPD4, ANKS6, TRIP6, MAML1, TOP3B, ERF, PALM, TBKBP1, CPSF4, TRIP10, CCAR2, ZNF768, CTB-75G16.1, LEMD1,
PLEKHG5, QPCTL, PCGF2, TAB1, CTC-281F24.5, PI4KAP2, RP11-274B21.4, DDX39B, CIZ1, MICALL1, XYLT2, CARM1, BORCS8-MEF2B, WIZ, AC000078.5, FRS3, ENTREP3, KDM2B, RP11-22B23.1, TMEM94, LTB4R2, PLCG1, SHANK2, DENND4B, PPM1F,
SEMA4C, AXIN1, ARHGAP39, GTPBP3, AP2A1, KRABD3, TRIM11, RRP7BP, DHX38, CLASRP, ZDHHC7, ACTMAP, TEAD3, EEF2, MAP2K2, CCDC85C, VPS4A, GATAD2A, KHSRP, TTLL4, CRAMP1, POM121, ZNF282, BTBD2, PPP5C,
SH3RF3, ZNF629, AKAP8L, THBS3, DVL3, KMT2B, USP21, UBQLN4, RAB43, GTF3C2, ZNF839, PRX, BICRA, NLGN2, RFNG, RELT, ELL, ZNF316, PBX2, NOTCH1, ANKRD9, ZC3H18, RP11-603B24.2, EHMT2, DOT1L,
DCAF4, SEMA6C, HOMER3, AKAP17A, PRKCSH, ADAM15, FBRS, PLEKHH3, ZNF335, PKN1, CHERP, KLHL26, AKAP8, ZNF74, CCDC120, CSNK1G2, ZNF598, RIPOR1, NPLOC4, KLC1, ZNF710, COLGALT1, KIFC3, GIGYF1, NELFA,
FLYWCH1, SIX4, PANX2, CCDC116, SIX5, METTL17, MED24, DOCK6, TPRN, RNF31, SLC12A4, ZNF777, PRR12, MAP3K3, GYS1, SORBS3, TET3, PKN3, ZNF212, PACSIN3, EEF2K, POLM, CIC, MEGF8, CTBP2P7,
ZNF783, TSNARE1, MAP2K7, LETM1, ZNF865, POLL, UPK3BP1, ENTPD6, LBHD1, PTPRS, AGER, SPINDOC, SPOUT1, SPATA20, GRB7, ADCY7, HDAC7, EPHB4, PER1, ALDH16A1, KCTD15, LZTS2, ASIC1, SNAPC4, IRS1,
ARHGEF2, VAC14, PLEKHM1, MPRIP, SHPK, DBF4B, CTC-398G3.1, CAD, RP11-694I15.7, TRAF4, GTPBP6, MYO19, SYMPK, ZFP64, ABHD17AP1, NPEPL1, PHF12, PRKD2, SIM2, PIP5K1A, C1QTNF6, ARHGEF4, SH3BP2, SF3A2, INPPL1,
SLC25A28, MEF2D, IFT140, DUS1L, MAU2, FBXO46, REXO1, KYAT1, ARHGEF19, ZNF205, CLK2, NUMBL, FLII, AARS2, TEAD4, TRAP1, ZBTB12, OTX1, DCAF15, MED15, TJAP1, BRF1, NELFB, SMARCD1, PPAN-P2RY11,
CDH24, MNT, MSTO2P, ATXN7L2, PACS2, CDAN1, SPRY2, TCF3, LEMD2, OTUD5, FZR1, BAP1, ZER1, SERHL2, SNRPA, CAMKK2, NCKAP5L, ZNF707, DMWD, THOP1, TUT1, ZNF219, TBC1D10B, ABL1, ZNF213,
HSD17B1P1, C15orf62, KIF7, WDR27, PSMD3, GTF2H4, AP3D1, TLE3, WIPI2, GGA3, PPT2, AC012358.4, CTB-50L17.10, CEP131, IQGAP3, MEN1, GPT2, MORC2, TMEM120B, E2F4, ATP2A1, POLRMT, TMEM161A, FKBP10, PNPLA3
